Organism: Homo sapiens
Source: Harmonizome dataset Phosphosite Textmining Biological Term Annotations
Set type: biological term
Association: protein-biological term associations by occurrence of biological term in abstracts of publications describing phosphosite on protein
Measurement: association by text-mining

Genes (84):
ABCC8 ADRB1 ADRB2 AKT1 APOBEC3G AQP2 ARPP21 ATF1 CACNA1C CACNA1D CACNB2 CAD CAMKK1 COX4I1 CREB1 CREM CSK DACT1 ERBB2 ESR1 EZR FGFBP1 GAD1 GATA3 GATA4
GJD2 GNA13 GP1BB GRIA1 GRIA4 GRIK2 GRK2 H1-4 H3C1 HDAC8 IQGAP2 ITPR1 ITPR3 KCNJ1 KCNJ16 KCNN2 KSR1 MAPK1 MAPK3 MAZ MCOLN1 MEF2D MLXIPL MYBPC3 NFKBIA
NOLC1 NOS3 NR1H3 NR5A2 NRGN PDE4D PGAP3 PIK3CG PJA2 PLIN1 PPP1R12A PPP1R1B PPP1R3A PPP2R5D PTH1R PTPN5 PTPN7 RAF1 RAP1B RELA RGS13 RIMS1 RPS6KA1 SCN5A SRC
STAR STK38 SYN1 TAL1 TBXA2R THOP1 TNNI3 TRPC6 VASP

Gene set: pka-mediated
